Organism: Homo sapiens
Source: TFLink, small- and large-scale evidence (part 1 of 5)

Targets (17471):
A1BG, A1CF, A2M, A2ML1, A4GALT, AAAS, AACS, AADAC, AADACL2, AADACL4, AADAT, AAGAB, AAK1, AAMDC, AAMP, AANAT, AAR2, AARD, AARS1, AARS2, AARSD1, AASDH, AASDHPPT, AASS, AATF,
ABAT, ABCA1, ABCA10, ABCA12, ABCA13, ABCA2, ABCA3, ABCA4, ABCA5, ABCA6, ABCA7, ABCA8, ABCA9, ABCB1, ABCB10, ABCB11, ABCB4, ABCB5, ABCB6, ABCB7, ABCB8, ABCB9, ABCC1, ABCC10, ABCC11,
ABCC12, ABCC2, ABCC3, ABCC4, ABCC5, ABCC6, ABCC8, ABCC9, ABCD1, ABCD2, ABCD3, ABCD4, ABCE1, ABCF1, ABCF2, ABCF3, ABCG1, ABCG2, ABCG4, ABCG5, ABCG8, ABHD1, ABHD10, ABHD11, ABHD12,
ABHD12B, ABHD13, ABHD14A, ABHD14A-ACY1, ABHD14B, ABHD15, ABHD16A, ABHD17A, ABHD17B, ABHD17C, ABHD18, ABHD2, ABHD3, ABHD4, ABHD5, ABHD6, ABHD8, ABI1, ABI2, ABI3, ABI3BP, ABITRAM, ABL1, ABL2, ABLIM1,
ABLIM2, ABLIM3, ABO, ABR, ABRA, ABRACL, ABRAXAS1, ABRAXAS2, ABT1, ABTB1, ABTB2, ABTB3, ACAA1, ACAA2, ACACA, ACACB, ACAD10, ACAD11, ACAD8, ACAD9, ACADL, ACADM, ACADS, ACADSB, ACADVL,
ACAN, ACAP1, ACAP2, ACAP3, ACAT1, ACAT2, ACBD3, ACBD4, ACBD5, ACBD6, ACBD7, ACCS, ACD, ACE, ACE2, ACER1, ACER2, ACER3, ACHE, ACIN1, ACKR1, ACKR2, ACKR3, ACKR4, ACKR5,
ACLY, ACO1, ACO2, ACOD1, ACOT11, ACOT12, ACOT13, ACOT2, ACOT6, ACOT7, ACOT8, ACOT9, ACOX1, ACOX2, ACOX3, ACOXL, ACP1, ACP2, ACP3, ACP4, ACP5, ACP6, ACP7, ACR, ACRBP,
ACRV1, ACSBG1, ACSBG2, ACSF2, ACSF3, ACSL1, ACSL3, ACSL4, ACSL5, ACSL6, ACSM1, ACSM3, ACSM4, ACSM5, ACSM6, ACSS1, ACSS2, ACSS3, ACTA1, ACTA2, ACTB, ACTBL2, ACTC1, ACTG1, ACTG2,
ACTL10, ACTL6A, ACTL6B, ACTL7B, ACTL8, ACTMAP, ACTN1, ACTN2, ACTN3, ACTN4, ACTR10, ACTR1A, ACTR1B, ACTR2, ACTR3, ACTR3B, ACTR5, ACTR6, ACTR8, ACTRT1, ACTRT2, ACTRT3, ACVR1, ACVR1B, ACVR1C,
ACVR2A, ACVR2B, ACVRL1, ACY1, ACY3, ACYP1, ACYP2, ADA, ADA2, ADAM10, ADAM11, ADAM12, ADAM15, ADAM17, ADAM18, ADAM19, ADAM2, ADAM22, ADAM23, ADAM28, ADAM29, ADAM30, ADAM32, ADAM33, ADAM7,
ADAM8, ADAM9, ADAMDEC1, ADAMTS1, ADAMTS10, ADAMTS12, ADAMTS13, ADAMTS14, ADAMTS15, ADAMTS16, ADAMTS17, ADAMTS18, ADAMTS19, ADAMTS2, ADAMTS20, ADAMTS3, ADAMTS4, ADAMTS5, ADAMTS6, ADAMTS7, ADAMTS8, ADAMTS9, ADAMTSL1, ADAMTSL2, ADAMTSL3,
ADAMTSL4, ADAMTSL5, ADAP1, ADAP2, ADAR, ADARB1, ADARB2, ADAT1, ADAT2, ADAT3, ADCK1, ADCK2, ADCK5, ADCY1, ADCY10, ADCY2, ADCY3, ADCY4, ADCY5, ADCY6, ADCY7, ADCY8, ADCY9, ADCYAP1, ADCYAP1R1,
ADD1, ADD2, ADD3, ADGB, ADGRA1, ADGRA2, ADGRA3, ADGRB1, ADGRB2, ADGRB3, ADGRD1, ADGRD2, ADGRE1, ADGRE2, ADGRE3, ADGRE5, ADGRF1, ADGRF2P, ADGRF3, ADGRF4, ADGRF5, ADGRG1, ADGRG2, ADGRG3, ADGRG4,
ADGRG5, ADGRG6, ADGRG7, ADGRL1, ADGRL2, ADGRL3, ADGRL4, ADGRV1, ADH1A, ADH1B, ADH1C, ADH4, ADH5, ADH6, ADH7, ADHFE1, ADI1, ADIG, ADIPOQ, ADIPOR1, ADIPOR2, ADISSP, ADK, ADM, ADM2,
ADM5, ADNP, ADNP2, ADO, ADORA1, ADORA2A, ADORA2B, ADORA3, ADPGK, ADPRH, ADPRHL1, ADPRM, ADPRS, ADRA1A, ADRA1B, ADRA1D, ADRA2A, ADRA2B, ADRA2C, ADRB1, ADRB2, ADRB3, ADRM1, ADSL, ADSS1,
ADSS2, ADTRP, AEBP1, AEBP2, AEN, AFAP1, AFAP1L1, AFAP1L2, AFDN, AFF1, AFF2, AFF3, AFF4, AFG1L, AFG2A, AFG2B, AFG3L2, AFM, AFMID, AFP, AFTPH, AGA, AGAP1, AGAP2, AGAP3,
AGAP5, AGAP6, AGBL1, AGBL2, AGBL3, AGBL4, AGBL5, AGER, AGFG1, AGFG2, AGGF1, AGK, AGL, AGMAT, AGMO, AGO1, AGO2, AGO3, AGO4, AGPAT1, AGPAT2, AGPAT3, AGPAT4, AGPAT5, AGPS,
AGR2, AGR3, AGRN, AGRP, AGT, AGTPBP1, AGTR1, AGTR2, AGTRAP, AGXT, AGXT2, AHCTF1, AHCY, AHCYL1, AHCYL2, AHDC1, AHI1, AHNAK, AHNAK2, AHR, AHRR, AHSA1, AHSA2P, AHSG, AHSP,
AICDA, AIDA, AIF1, AIF1L, AIFM1, AIFM2, AIFM3, AIG1, AIM2, AIMP1, AIMP2, AIP, AIPL1, AIRE, AIRIM, AJAP1, AJM1, AJUBA, AK1, AK2, AK3, AK4, AK5, AK6, AK7,
AK8, AK9, AKAIN1, AKAP1, AKAP10, AKAP11, AKAP12, AKAP13, AKAP14, AKAP17A, AKAP19, AKAP3, AKAP4, AKAP5, AKAP6, AKAP7, AKAP8, AKAP8L, AKAP9, AKIP1, AKIRIN1, AKIRIN2, AKNA, AKNAD1, AKR1A1,
AKR1B1, AKR1B10, AKR1B15, AKR1C1, AKR1C2, AKR1C3, AKR1D1, AKR1E2, AKR7A2, AKR7A3, AKR7L, AKT1, AKT1S1, AKT2, AKT3, AKTIP, ALAD, ALAS1, ALAS2, ALB, ALCAM, ALDH16A1, ALDH18A1, ALDH1A1, ALDH1A2,
ALDH1A3, ALDH1B1, ALDH1L1, ALDH1L2, ALDH2, ALDH3A2, ALDH3B1, ALDH3B2, ALDH4A1, ALDH5A1, ALDH6A1, ALDH7A1, ALDH8A1, ALDH9A1, ALDOA, ALDOC, ALG1, ALG10, ALG10B, ALG11, ALG12, ALG13, ALG14, ALG1L2, ALG2,
ALG3, ALG5, ALG6, ALG8, ALG9, ALK, ALKAL1, ALKAL2, ALKBH1, ALKBH2, ALKBH3, ALKBH4, ALKBH5, ALKBH6, ALKBH7, ALKBH8, ALLC, ALMS1, ALOX12, ALOX12B, ALOX15, ALOX5, ALOX5AP, ALOXE3, ALPG,
ALPK1, ALPK2, ALPL, ALS2, ALS2CL, ALX1, ALX3, ALX4, ALYREF, AMACR, AMBN, AMBRA1, AMD1, AMDHD1, AMDHD2, AMELX, AMER1, AMER2, AMFR, AMH, AMHR2, AMIGO1, AMIGO2, AMIGO3, AMMECR1,
AMMECR1L, AMN, AMN1, AMOT, AMOTL1, AMOTL2, AMPD1, AMPD2, AMPD3, AMPH, AMTN, AMY2B, AMZ1, AMZ2, ANAPC1, ANAPC10, ANAPC11, ANAPC13, ANAPC15, ANAPC16, ANAPC2, ANAPC4, ANAPC5, ANAPC7, ANG,
ANGEL1, ANGEL2, ANGPT1, ANGPT2, ANGPT4, ANGPTL1, ANGPTL2, ANGPTL3, ANGPTL4, ANGPTL5, ANGPTL6, ANGPTL7, ANGPTL8, ANHX, ANK1, ANK2, ANK3, ANKAR, ANKDD1A, ANKDD1B, ANKEF1, ANKFN1, ANKFY1, ANKH, ANKHD1,
ANKHD1-EIF4EBP3, ANKIB1, ANKK1, ANKLE1, ANKLE2, ANKMY1, ANKMY2, ANKRA2, ANKRD1, ANKRD10, ANKRD11, ANKRD12, ANKRD13A, ANKRD13B, ANKRD13C, ANKRD13C-DT, ANKRD13D, ANKRD16, ANKRD17, ANKRD18A, ANKRD18B, ANKRD2, ANKRD20A3P, ANKRD20A4P, ANKRD20A8P,
ANKRD22, ANKRD23, ANKRD24, ANKRD26, ANKRD27, ANKRD28, ANKRD29, ANKRD30BL, ANKRD31, ANKRD33, ANKRD33B, ANKRD34A, ANKRD34B, ANKRD34C, ANKRD35, ANKRD36, ANKRD36B, ANKRD36C, ANKRD37, ANKRD39, ANKRD40, ANKRD40CL, ANKRD42, ANKRD44, ANKRD45,
ANKRD46, ANKRD49, ANKRD50, ANKRD52, ANKRD53, ANKRD54, ANKRD55, ANKRD6, ANKRD60, ANKRD62, ANKRD63, ANKRD65, ANKRD7, ANKRD9, ANKS1A, ANKS1B, ANKS3, ANKS6, ANKUB1, ANKZF1, ANLN, ANO1, ANO10, ANO2, ANO3,
ANO4, ANO5, ANO6, ANO7, ANO8, ANO9, ANOS1, ANP32A, ANP32B, ANP32D, ANP32E, ANPEP, ANTKMT, ANTXR1, ANTXR2, ANTXRL, ANXA1, ANXA10, ANXA11, ANXA13, ANXA2, ANXA2R, ANXA3, ANXA4, ANXA5,
ANXA6, ANXA7, ANXA9, AOAH, AOC1, AOC2, AOPEP, AOX1, AP1AR, AP1B1, AP1G1, AP1G2, AP1M1, AP1M2, AP1S1, AP1S2, AP1S3, AP2A1, AP2A2, AP2B1, AP2M1, AP2S1, AP3B1, AP3B2, AP3D1,
AP3M1, AP3M2, AP3S1, AP3S2, AP4B1, AP4E1, AP4M1, AP4S1, AP5B1, AP5M1, AP5S1, AP5Z1, APAF1, APBA1, APBA2, APBA3, APBB1, APBB1IP, APBB2, APBB3, APC, APC2, APCDD1, APCDD1L, APCS,
APEH, APELA, APEX1, APEX2, APH1A, APH1B, API5, APIP, APLF, APLN, APLNR, APLP1, APLP2, APMAP, APOA2, APOA4, APOA5, APOB, APOBEC1, APOBEC2, APOBEC3A, APOBEC3B, APOBEC3C, APOBEC3D, APOBEC3F,
APOBEC3G, APOBEC3H, APOBEC4, APOBR, APOC1, APOC2, APOC3, APOD, APOF, APOH, APOL1, APOL2, APOL3, APOL4, APOL5, APOLD1, APOM, APOO, APOOL, APP, APPBP2, APPL1, APPL2, APRT, APTX,
AQP1, AQP10, AQP11, AQP2, AQP3, AQP4, AQP5, AQP6, AQP7, AQP8, AQP9, AQR, AR, ARAF, ARAP1, ARAP2, ARAP3, ARB2A, ARC, ARCN1, AREG, AREL1, ARF1, ARF3, ARF4,
ARF5, ARF6, ARFGAP1, ARFGAP2, ARFGAP3, ARFGEF1, ARFGEF2, ARFGEF3, ARFIP1, ARFIP2, ARFRP1, ARG1, ARG2, ARGFX, ARGLU1, ARHGAP1, ARHGAP10, ARHGAP11A, ARHGAP11B, ARHGAP12, ARHGAP15, ARHGAP17, ARHGAP18, ARHGAP19, ARHGAP20,
ARHGAP21, ARHGAP22, ARHGAP23, ARHGAP24, ARHGAP25, ARHGAP26, ARHGAP27, ARHGAP28, ARHGAP29, ARHGAP30, ARHGAP31, ARHGAP32, ARHGAP33, ARHGAP35, ARHGAP36, ARHGAP39, ARHGAP4, ARHGAP40, ARHGAP42, ARHGAP44, ARHGAP45, ARHGAP5, ARHGAP6, ARHGAP8, ARHGAP9,
ARHGDIA, ARHGDIB, ARHGDIG, ARHGEF1, ARHGEF10, ARHGEF10L, ARHGEF11, ARHGEF12, ARHGEF15, ARHGEF16, ARHGEF17, ARHGEF18, ARHGEF19, ARHGEF2, ARHGEF25, ARHGEF26, ARHGEF28, ARHGEF3, ARHGEF37, ARHGEF38, ARHGEF39, ARHGEF4, ARHGEF40, ARHGEF6, ARHGEF7,
ARHGEF9, ARID1A, ARID1B, ARID2, ARID3A, ARID3B, ARID3C, ARID4A, ARID4B, ARID5A, ARID5B, ARIH1, ARIH2, ARIH2OS, ARK2C, ARK2N, ARL1, ARL10, ARL11, ARL13A, ARL13B, ARL14, ARL14EP, ARL14EPL, ARL15,
ARL16, ARL17A, ARL2, ARL2-SNX15, ARL2BP, ARL3, ARL4A, ARL4C, ARL4D, ARL5A, ARL5B, ARL5C, ARL6, ARL6IP1, ARL6IP4, ARL6IP5, ARL6IP6, ARL8A, ARL8B, ARL9, ARMC1, ARMC10, ARMC12, ARMC2, ARMC3,
ARMC5, ARMC6, ARMC7, ARMC8, ARMC9, ARMCX3, ARMCX4, ARMCX5, ARMCX6, ARMH1, ARMH2, ARMH3, ARMH4, ARNT, ARNT2, ARPC1A, ARPC1B, ARPC2, ARPC3, ARPC4, ARPC4-TTLL3, ARPC5, ARPC5L, ARPIN, ARPIN-AP3S2,
ARPP19, ARPP21, ARRB1, ARRB2, ARRDC1, ARRDC2, ARRDC3, ARRDC4, ARSA, ARSB, ARSD, ARSF, ARSG, ARSH, ARSI, ARSJ, ARSK, ART1, ART3, ART4, ART5, ARTN, ARV1, ARVCF, AS3MT,
ASAH1, ASAH2, ASAH2B, ASAP1, ASAP2, ASAP3, ASB1, ASB10, ASB11, ASB13, ASB14, ASB15, ASB16, ASB17, ASB18, ASB2, ASB3, ASB4, ASB5, ASB6, ASB7, ASB8, ASB9, ASCC1, ASCC2,
ASCC3, ASCL1, ASCL3, ASCL4, ASDURF, ASF1A, ASF1B, ASGR1, ASGR2, ASH1L, ASH2L, ASIC1, ASIC2, ASIC3, ASIC4, ASIP, ASL, ASMT, ASMTL, ASNS, ASNSD1, ASPA, ASPDH, ASPG, ASPH,
ASPHD1, ASPHD2, ASPM, ASPNAT, ASPRV1, ASPSCR1, ASRGL1, ASS1, ASTE1, ASTL, ASTN1, ASTN2, ASXL1, ASXL2, ASXL3, ASZ1, ATAD1, ATAD2, ATAD2B, ATAD3A, ATAD3B, ATAD5, ATAT1, ATE1, ATF1,
ATF2, ATF3, ATF4, ATF5, ATF6, ATF6B, ATF7, ATF7-NPFF, ATF7IP, ATF7IP2, ATG10, ATG101, ATG12, ATG13, ATG14, ATG16L1, ATG16L2, ATG2A, ATG2B, ATG3, ATG4A, ATG4B, ATG4C, ATG4D, ATG5,
ATG7, ATG9A, ATG9B, ATIC, ATL1, ATL2, ATL3, ATM, ATMIN, ATN1, ATOH7, ATOH8, ATOSA, ATOSB, ATOX1, ATP10A, ATP10B, ATP10D, ATP11A, ATP11B, ATP11C, ATP12A, ATP13A1, ATP13A2, ATP13A3,
ATP13A4, ATP13A5, ATP1A1, ATP1A3, ATP1A4, ATP1B1, ATP1B2, ATP1B3, ATP23, ATP2A1, ATP2A2, ATP2A3, ATP2B1, ATP2B2, ATP2B3, ATP2B4, ATP2C1, ATP2C2, ATP4A, ATP4B, ATP5F1A, ATP5F1B, ATP5F1C, ATP5F1D, ATP5F1E,
ATP5F1EP2, ATP5IF1, ATP5MC1, ATP5MC2, ATP5MC3, ATP5ME, ATP5MF, ATP5MF-PTCD1, ATP5MG, ATP5MJ, ATP5MK, ATP5PB, ATP5PD, ATP5PF, ATP5PO, ATP6AP1, ATP6AP1L, ATP6AP2, ATP6V0A1, ATP6V0A2, ATP6V0A4, ATP6V0B, ATP6V0C, ATP6V0D1, ATP6V0D2,
ATP6V0E1, ATP6V0E2, ATP6V1A, ATP6V1B1, ATP6V1B2, ATP6V1C1, ATP6V1C2, ATP6V1D, ATP6V1E1, ATP6V1E2, ATP6V1F, ATP6V1G1, ATP6V1G2, ATP6V1G2-DDX39B, ATP6V1G3, ATP6V1H, ATP7A, ATP7B, ATP8A1, ATP8A2, ATP8B1, ATP8B2, ATP8B3, ATP8B4, ATP9A,
ATP9B, ATPAF1, ATPAF2, ATPSCKMT, ATR, ATRAID, ATRIP, ATRN, ATRNL1, ATRX, ATXN1, ATXN10, ATXN1L, ATXN2, ATXN2L, ATXN3, ATXN3L, ATXN7, ATXN7L1, ATXN7L2, ATXN7L3, ATXN7L3B, AUH, AUNIP, AUP1,
AURKA, AURKAIP1, AURKB, AURKC, AUTS2, AVEN, AVIL, AVL9, AVP, AVPI1, AVPR1A, AVPR1B, AVPR2, AWAT1, AWAT2, AXDND1, AXIN1, AXIN2, AXL, AZGP1, AZI2, AZIN1, AZIN2, AZU1, B2M,
B3GALNT1, B3GALNT2, B3GALT1, B3GALT2, B3GALT4, B3GALT6, B3GAT1, B3GAT3, B3GLCT, B3GNT2, B3GNT3, B3GNT4, B3GNT5, B3GNT6, B3GNT8, B4GALNT1, B4GALNT2, B4GALNT3, B4GALNT4, B4GALT1, B4GALT2, B4GALT3, B4GALT4, B4GALT5, B4GALT6,
B4GALT7, B4GAT1, B9D1, B9D2, BAALC, BAAT, BABAM1, BABAM2, BACE1, BACE2, BACH1, BACH2, BAD, BAG1, BAG2, BAG3, BAG4, BAG5, BAG6, BAGE5, BAHCC1, BAHD1, BAIAP2, BAIAP2L1, BAIAP2L2,
BAIAP3, BAK1, BAMBI, BANF1, BANF2, BANK1, BANP, BAP1, BAP18, BARD1, BARHL1, BARHL2, BARX1, BARX2, BASP1, BATF, BATF2, BATF3, BAX, BAZ1A, BAZ1B, BAZ2A, BAZ2B, BBC3, BBIP1,
BBLN, BBOF1, BBOX1, BBS1, BBS10, BBS12, BBS2, BBS4, BBS5, BBS7, BBS9, BBX, BCAM, BCAN, BCAP29, BCAP31, BCAR1, BCAR3, BCAS1, BCAS2, BCAS3, BCAS4, BCAT1, BCAT2, BCCIP,
BCDIN3D, BCHE, BCKDHA, BCKDHB, BCKDK, BCL10, BCL11A, BCL11B, BCL2, BCL2A1, BCL2L1, BCL2L10, BCL2L11, BCL2L12, BCL2L13, BCL2L14, BCL2L15, BCL2L2, BCL3, BCL6, BCL6B, BCL7A, BCL7B, BCL7C, BCL9,
BCL9L, BCLAF1, BCLAF3, BCO1, BCO2, BCOR, BCORL1, BCR, BCS1L, BDH1, BDH2, BDKRB1, BDKRB2, BDNF, BDP1, BEAN1, BECN1, BEGAIN, BEND2, BEND3, BEND4, BEND5, BEND6, BEND7, BEST1,
BEST2, BEST3, BEST4, BET1, BET1L, BEX2, BEX4, BFAR, BFSP1, BFSP2, BGLAP, BHLHA15, BHLHE23, BHLHE40, BHLHE41, BHMT, BHMT2, BICC1, BICD1, BICD2, BICDL1, BICDL2, BICRA, BICRAL, BID,
BIK, BIN1, BIN2, BIN3, BIRC2, BIRC3, BIRC5, BIRC6, BIRC7, BIVM, BIVM-ERCC5, BKGD, BLACE, BLCAP, BLK, BLM, BLMH, BLNK, BLOC1S1, BLOC1S2, BLOC1S3, BLOC1S4, BLOC1S5, BLOC1S5-TXNDC5, BLOC1S6,
BLTP1, BLTP2, BLTP3A, BLTP3B, BLVRA, BLVRB, BLZF1, BMAL1, BMAL2, BMERB1, BMF, BMI1, BMP1, BMP10, BMP15, BMP2, BMP2K, BMP3, BMP4, BMP5, BMP6, BMP7, BMP8A, BMP8B, BMPER,
BMPR1A, BMPR1B, BMPR2, BMS1, BMX, BNC1, BNC2, BNIP1, BNIP2, BNIP3, BNIP3L, BNIP5, BNIPL, BOC, BOD1, BOD1L1, BOD1L2, BOK, BOLA1, BOLA3, BOLL, BOP1, BORA, BORCS5, BORCS6,
BORCS7, BORCS7-ASMT, BORCS8, BPGM, BPHL, BPI, BPIFA1, BPIFA2, BPIFA3, BPIFB1, BPIFB3, BPIFB4, BPIFB6, BPIFC, BPNT1, BPNT2, BPTF, BRAF, BRAP, BRAT1, BRCA1, BRCA2, BRCC3, BRD1, BRD10,
BRD2, BRD3, BRD3OS, BRD4, BRD7, BRD8, BRD9, BRDT, BRF1, BRF2, BRI3, BRI3BP, BRICD5, BRINP1, BRINP2, BRINP3, BRIP1, BRIX1, BRK1, BRME1, BRMS1, BRMS1L, BROX, BRPF1, BRPF3,
BRSK1, BRSK2, BRWD1, BRWD3, BSCL2, BSDC1, BSG, BSN, BSND, BSPRY, BST1, BST2, BSX, BTAF1, BTBD1, BTBD10, BTBD16, BTBD17, BTBD18, BTBD19, BTBD2, BTBD3, BTBD6, BTBD7, BTBD8,
BTBD9, BTC, BTD, BTF3, BTF3L4, BTG1, BTG2, BTG3, BTG4, BTK, BTLA, BTN1A1, BTN2A2, BTN3A1, BTN3A2, BTN3A3, BTNL2, BTNL8, BTNL9, BTRC, BUB1, BUB1B, BUB3, BUD13, BUD23,
BUD31, BYSL, BZW1, BZW2, C10orf105, C10orf120, C10orf143, C10orf53, C10orf55, C10orf62, C10orf67, C10orf71, C10orf90, C11orf16, C11orf21, C11orf24, C11orf42, C11orf65, C11orf68, C11orf71, C11orf87, C11orf91, C11orf96, C11orf97, C11orf98,
C12orf42, C12orf43, C12orf57, C12orf60, C12orf71, C12orf76, C13orf42, C14orf119, C14orf180, C14orf39, C14orf93, C15orf40, C15orf61, C15orf62, C16orf46, C16orf54, C16orf82, C16orf86, C16orf95, C17orf100, C17orf107, C17orf113, C17orf58, C17orf67, C17orf75,
C18orf21, C18orf32, C18orf54, C18orf63, C19orf12, C19orf25, C19orf33, C19orf38, C19orf44, C19orf47, C19orf48P, C19orf53, C19orf67, C19orf73, C19orf81, C19orf84, C19orf85, C1D, C1GALT1, C1GALT1C1, C1orf105, C1orf116, C1orf122, C1orf141, C1orf146,
C1orf159, C1orf162, C1orf167, C1orf174, C1orf185, C1orf198, C1orf21, C1orf210, C1orf216, C1orf226, C1orf232, C1orf35, C1orf50, C1orf52, C1orf53, C1orf54, C1orf56, C1orf74, C1orf87, C1orf94, C1QB, C1QBP, C1QL1, C1QL3, C1QL4,
C1QTNF1, C1QTNF2, C1QTNF3, C1QTNF4, C1QTNF5, C1QTNF6, C1QTNF7, C1QTNF8, C1QTNF9, C1QTNF9B, C1R, C1RL, C1S, C2, C20orf141, C20orf203, C20orf204, C20orf96, C21orf58, C21orf91, C22orf15, C22orf23, C22orf39, C22orf46P, C2CD2,
C2CD2L, C2CD3, C2CD4A, C2CD4B, C2CD4C, C2CD4D, C2CD5, C2orf15, C2orf42, C2orf66, C2orf68, C2orf69, C2orf72, C2orf76, C2orf78, C2orf81, C2orf92, C3, C3AR1, C3orf18, C3orf22, C3orf36, C3orf38, C3orf49, C3orf52,
C3orf62, C3orf70, C3orf80, C3orf85, C3orf86P, C4A, C4B, C4BPA, C4BPB, C4orf17, C4orf33, C4orf36, C4orf46, C4orf50, C4orf51, C4orf54, C5, C5AR1, C5AR2, C5orf15, C5orf22, C5orf24, C5orf34, C5orf46, C5orf47,
C5orf52, C5orf58, C5orf63, C6orf118, C6orf120, C6orf132, C6orf136, C6orf141, C6orf15, C6orf163, C6orf47, C6orf52, C6orf58, C6orf62, C6orf89, C7, C7orf25, C7orf33, C7orf57, C8B, C8G, C8orf33, C8orf34, C8orf44, C8orf48,
C8orf58, C8orf74, C8orf76, C8orf82, C8orf88, C9, C9orf152, C9orf153, C9orf40, C9orf43, C9orf50, C9orf72, C9orf78, C9orf85, CA1, CA10, CA11, CA12, CA13, CA14, CA2, CA3, CA4, CA5A, CA5B,
CA6, CA7, CA8, CA9, CAAP1, CAB39, CAB39L, CABCOCO1, CABIN1, CABLES1, CABLES2, CABP1, CABP2, CABP4, CABP5, CABP7, CABYR, CACFD1, CACHD1, CACNA1A, CACNA1B, CACNA1C, CACNA1D, CACNA1E, CACNA1F,
CACNA1G, CACNA1H, CACNA1I, CACNA1S, CACNA2D1, CACNA2D2, CACNA2D4, CACNB1, CACNB2, CACNB3, CACNB4, CACNG1, CACNG2, CACNG4, CACNG5, CACNG6, CACNG7, CACNG8, CACTIN, CACUL1, CACYBP, CAD, CADM1, CADM2, CADM4,
CADPS, CADPS2, CAGE1, CALB1, CALB2, CALCA, CALCB, CALCOCO1, CALCOCO2, CALCR, CALCRL, CALD1, CALHM2, CALHM4, CALHM5, CALHM6, CALM1, CALM2, CALM3, CALML3, CALML4, CALML5, CALN1, CALR, CALR3,
CALU, CALY, CAMK1, CAMK1D, CAMK1G, CAMK2A, CAMK2B, CAMK2D, CAMK2G, CAMK2N1, CAMK4, CAMKK1, CAMKK2, CAMKMT, CAMKV, CAMLG, CAMP, CAMSAP1, CAMSAP2, CAMSAP3, CAMTA1, CAMTA2, CAND1, CAND2, CANT1,
CANX, CAP1, CAP2, CAPG, CAPN1, CAPN10, CAPN11, CAPN12, CAPN13, CAPN14, CAPN15, CAPN2, CAPN3, CAPN5, CAPN6, CAPN7, CAPN8, CAPNS1, CAPNS2, CAPRIN1, CAPRIN2, CAPS2, CAPSL, CAPZA1, CAPZA2,
CAPZA3, CAPZB, CARD10, CARD11, CARD14, CARD16, CARD18, CARD19, CARD6, CARD8, CARD9, CARF, CARHSP1, CARINH, CARM1, CARMIL1, CARMIL2, CARMIL3, CARNMT1, CARNS1, CARS1, CARS2, CARTPT, CASC3, CASD1,
CASK, CASKIN1, CASKIN2, CASP1, CASP10, CASP12, CASP14, CASP2, CASP3, CASP4, CASP5, CASP6, CASP7, CASP8, CASP9, CASQ2, CASR, CASS4, CAST, CASTOR1, CASTOR3P, CASZ1, CAT, CATIP, CATSPER1,
CATSPER3, CATSPER4, CATSPERB, CATSPERD, CATSPERE, CATSPERG, CATSPERT, CATSPERZ, CAV1, CAV2, CAVIN1, CAVIN2, CAVIN3, CAVIN4, CBARP, CBFA2T2, CBFA2T3, CBFB, CBL, CBLB, CBLIF, CBLL1, CBLN2, CBLN3, CBLN4,
CBR1, CBR3, CBR4, CBS, CBX1, CBX2, CBX3, CBX4, CBX5, CBX6, CBX7, CBX8, CBY1, CBY2, CBY3, CC2D1A, CC2D1B, CC2D2A, CC2D2B, CCAR1, CCAR2, CCBE1, CCDC102A, CCDC102B, CCDC106,
CCDC107, CCDC110, CCDC112, CCDC116, CCDC117, CCDC12, CCDC121, CCDC122, CCDC124, CCDC125, CCDC126, CCDC127, CCDC13, CCDC134, CCDC136, CCDC137, CCDC138, CCDC14, CCDC140, CCDC141, CCDC142, CCDC144A, CCDC144NL, CCDC146, CCDC148,
CCDC149, CCDC15, CCDC150, CCDC152, CCDC154, CCDC157, CCDC158, CCDC159, CCDC160, CCDC163, CCDC166, CCDC167, CCDC169, CCDC17, CCDC170, CCDC171, CCDC174, CCDC175, CCDC177, CCDC178, CCDC18, CCDC181, CCDC183, CCDC184, CCDC186,
CCDC190, CCDC191, CCDC194, CCDC196, CCDC198, CCDC200, CCDC22, CCDC24, CCDC25, CCDC27, CCDC28A, CCDC28A-AS1, CCDC28B, CCDC3, CCDC30, CCDC32, CCDC33, CCDC34, CCDC38, CCDC39, CCDC40, CCDC42, CCDC43, CCDC47, CCDC50,
CCDC51, CCDC57, CCDC59, CCDC6, CCDC60, CCDC61, CCDC62, CCDC63, CCDC66, CCDC68, CCDC69, CCDC7, CCDC70, CCDC71, CCDC71L, CCDC73, CCDC74A, CCDC74B, CCDC77, CCDC78, CCDC8, CCDC80, CCDC81, CCDC82, CCDC83,
CCDC85A, CCDC85B, CCDC85C, CCDC86, CCDC87, CCDC88A, CCDC88B, CCDC88C, CCDC89, CCDC9, CCDC90B, CCDC91, CCDC92, CCDC93, CCDC97, CCDC9B, CCER1, CCER2, CCHCR1, CCIN, CCK, CCKBR, CCL1, CCL14, CCL16,
CCL17, CCL18, CCL19, CCL2, CCL21, CCL22, CCL23, CCL24, CCL25, CCL26, CCL27, CCL28, CCL3, CCL3L1, CCL4, CCL4L1, CCL5, CCM2, CCM2L, CCN1, CCN2, CCN3, CCN4, CCN5, CCN6,
CCNA1, CCNA2, CCNB1, CCNB1IP1, CCNB2, CCNB3, CCNC, CCND1, CCND2, CCND3, CCNDBP1, CCNE1, CCNE2, CCNF, CCNG1, CCNG2, CCNH, CCNI, CCNJ, CCNJL, CCNK, CCNL1, CCNL2, CCNO, CCNP,
CCNQ, CCNT1, CCNT2, CCNY, CCNYL1, CCP110, CCPG1, CCR1, CCR10, CCR2, CCR3, CCR4, CCR5, CCR6, CCR7, CCR8, CCR9, CCRL2, CCS, CCSAP, CCSER1, CCSER2, CCT2, CCT3, CCT4,
CCT5, CCT6A, CCT6B, CCT7, CCT8, CCZ1, CCZ1B, CD101, CD109, CD14, CD151, CD163, CD163L1, CD164, CD177, CD180, CD19, CD1A, CD1C, CD1E, CD2, CD200, CD200R1, CD200R1L, CD207,
CD209, CD22, CD226, CD24, CD244, CD247, CD248, CD274, CD276, CD28, CD2AP, CD2BP2, CD300A, CD300C, CD300E, CD300LB, CD300LD, CD300LF, CD300LG, CD302, CD320, CD33, CD34, CD36, CD37,
CD38, CD3D, CD3E, CD3G, CD4, CD40, CD40LG, CD44, CD46, CD47, CD48, CD5, CD52, CD53, CD55, CD58, CD59, CD5L, CD6, CD63, CD68, CD69, CD7, CD70, CD72,
CD74, CD79A, CD79B, CD80, CD81, CD82, CD83, CD84, CD86, CD8A, CD9, CD93, CD96, CD99, CD99L2, CDA, CDADC1, CDAN1, CDC123, CDC14A, CDC14B, CDC16, CDC20, CDC20B, CDC23,
CDC25A, CDC25B, CDC25C, CDC26, CDC27, CDC34, CDC37, CDC37L1, CDC40, CDC42, CDC42BPA, CDC42BPB, CDC42BPG, CDC42EP1, CDC42EP2, CDC42EP3, CDC42EP4, CDC42EP5, CDC42SE1, CDC42SE2, CDC45, CDC50A, CDC5L, CDC6, CDC7,
CDC73, CDCA2, CDCA3, CDCA4, CDCA5, CDCA7, CDCA7L, CDCA8, CDCP1, CDCP2, CDH1, CDH10, CDH11, CDH12, CDH13, CDH15, CDH17, CDH18, CDH19, CDH2, CDH20, CDH22, CDH23, CDH24, CDH26,
CDH3, CDH4, CDH5, CDH6, CDH7, CDH8, CDH9, CDHR1, CDHR2, CDHR3, CDHR4, CDHR5, CDIN1, CDIP1, CDIPT, CDK1, CDK10, CDK11A, CDK11B, CDK12, CDK13, CDK14, CDK15, CDK16, CDK17,
CDK18, CDK19, CDK2, CDK20, CDK2AP1, CDK2AP2, CDK3, CDK4, CDK5, CDK5R1, CDK5RAP1, CDK5RAP2, CDK5RAP3, CDK6, CDK7, CDK8, CDK9, CDKAL1, CDKL1, CDKL2, CDKL3, CDKL4, CDKL5, CDKN1A, CDKN1B,
CDKN1C, CDKN2A, CDKN2AIP, CDKN2B, CDKN2C, CDKN2D, CDKN3, CDNF, CDO1, CDON, CDPF1, CDR2, CDR2L, CDRT15, CDRT4, CDS1, CDS2, CDT1, CDV3, CDX1, CDX2, CDYL, CDYL2, CEACAM1, CEACAM16,
CEACAM18, CEACAM19, CEACAM21, CEACAM3, CEACAM4, CEACAM7, CEBPA, CEBPB, CEBPD, CEBPE, CEBPG, CEBPZ, CEBPZOS, CECR2, CEL, CELA1, CELA2A, CELA2B, CELA3A, CELA3B, CELF1, CELF2, CELF3, CELF4, CELF5,
CELF6, CELSR1, CELSR2, CELSR3, CEMIP, CEMIP2, CEMP1, CENATAC, CENPA, CENPB, CENPBD1P, CENPC, CENPE, CENPF, CENPH, CENPI, CENPK, CENPL, CENPM, CENPN, CENPO, CENPP, CENPQ, CENPS, CENPS-CORT,
CENPT, CENPU, CENPV, CENPW, CENPX, CEP104, CEP112, CEP120, CEP126, CEP128, CEP131, CEP135, CEP15, CEP152, CEP162, CEP164, CEP170, CEP170B, CEP19, CEP192, CEP20, CEP250, CEP290, CEP295, CEP350,
CEP41, CEP43, CEP44, CEP55, CEP57, CEP57L1, CEP63, CEP68, CEP70, CEP72, CEP76, CEP78, CEP83, CEP85, CEP85L, CEP89, CEP95, CEP97, CEPT1, CER1, CERCAM, CERK, CERKL, CERS1, CERS2,
CERS3, CERS4, CERS5, CERS6, CERT1, CES1, CES2, CES4A, CETN1, CETN2, CETN3, CFAP100, CFAP107, CFAP119, CFAP126, CFAP141, CFAP144, CFAP157, CFAP161, CFAP184, CFAP20, CFAP206, CFAP20DC, CFAP210, CFAP221,
CFAP251, CFAP263, CFAP276, CFAP298, CFAP298-TCP10L, CFAP299, CFAP300, CFAP36, CFAP410, CFAP418, CFAP43, CFAP44, CFAP45, CFAP46, CFAP47, CFAP52, CFAP53, CFAP54, CFAP57, CFAP58, CFAP61, CFAP65, CFAP68, CFAP69, CFAP70,
CFAP73, CFAP74, CFAP77, CFAP90, CFAP91, CFAP92, CFAP95, CFAP96, CFAP97, CFAP97D1, CFAP97D2, CFAP99, CFB, CFD, CFDP1, CFH, CFHR3, CFHR4, CFHR5, CFI, CFL1, CFL2, CFLAR, CFP, CFTR,
CGA, CGAS, CGB1, CGB2, CGB7, CGGBP1, CGN, CGNL1, CGREF1, CGRRF1, CH25H, CHAC1, CHAC2, CHAD, CHADL, CHAF1A, CHAF1B, CHAMP1, CHAT, CHCHD1, CHCHD10, CHCHD2, CHCHD3, CHCHD4, CHCHD5,
CHCHD6, CHCHD7, CHCT1, CHD1, CHD1L, CHD2, CHD3, CHD4, CHD5, CHD6, CHD7, CHD8, CHD9, CHDH, CHEK1, CHEK2, CHERP, CHFR, CHGA, CHGB, CHI3L2, CHIA, CHIC1, CHIC2, CHID1,
CHIT1, CHKA, CHKB, CHKB-CPT1B, CHL1, CHLSN, CHM, CHML, CHMP1A, CHMP1B, CHMP2A, CHMP2B, CHMP3, CHMP4A, CHMP4B, CHMP4C, CHMP5, CHMP6, CHMP7, CHN1, CHN2, CHODL, CHORDC1, CHP1, CHP2,
CHPF, CHPF2, CHPT1, CHRAC1, CHRD, CHRDL2, CHRM1, CHRM2, CHRM3, CHRM4, CHRM5, CHRNA1, CHRNA10, CHRNA2, CHRNA3, CHRNA4, CHRNA5, CHRNA6, CHRNA7, CHRNA9, CHRNB1, CHRNB2, CHRNB3, CHRNB4, CHRND,
CHRNE, CHRNG, CHST1, CHST10, CHST11, CHST12, CHST13, CHST14, CHST15, CHST2, CHST3, CHST4, CHST5, CHST6, CHST7, CHST8, CHSY1, CHSY3, CHTF18, CHTF8, CHTOP, CHUK, CHURC1, CHURC1-FNTB, CIAO1,
CIAO2A, CIAO2B, CIAO3, CIAPIN1, CIART, CIB1, CIB2, CIB3, CIB4, CIBAR1, CIBAR2, CIC, CIDEA, CIDEB, CIDEC, CIITA, CILK1, CILP, CILP2, CIMAP1B, CIMAP1C, CIMAP1D, CIMAP2, CIMAP3, CIMIP1,
CIMIP2A, CIMIP2B, CIMIP2C, CIMIP4, CIMIP5, CIMIP6, CINP, CIP2A, CIPC, CIRBP, CIRSR, CISD1, CISD2, CISD3, CISH, CIT, CITED1, CITED2, CITED4, CIZ1, CKAP2, CKAP2L, CKAP4, CKAP5, CKB,
CKLF, CKLF-CMTM1, CKMT2, CKS1B, CKS2, CLASP1, CLASP2, CLASRP, CLBA1, CLC, CLCA1, CLCA2, CLCA4, CLCC1, CLCF1, CLCN1, CLCN2, CLCN3, CLCN4, CLCN5, CLCN6, CLCN7, CLCNKA, CLCNKB, CLDN1,
CLDN10, CLDN11, CLDN12, CLDN14, CLDN15, CLDN16, CLDN17, CLDN18, CLDN2, CLDN20, CLDN22, CLDN23, CLDN24, CLDN25, CLDN3, CLDN4, CLDN5, CLDN6, CLDN7, CLDN8, CLDN9, CLDND1, CLDND2, CLEC10A, CLEC11A,
CLEC12A, CLEC12B, CLEC14A, CLEC16A, CLEC17A, CLEC18C, CLEC19A, CLEC1A, CLEC1B, CLEC20A, CLEC2A, CLEC2B, CLEC2D, CLEC2L, CLEC3B, CLEC4A, CLEC4C, CLEC4E, CLEC4M, CLEC5A, CLEC7A, CLEC9A, CLECL1, CLGN, CLHC1,
CLIC1, CLIC2, CLIC3, CLIC4, CLIC5, CLIC6, CLINT1, CLIP1, CLIP2, CLIP3, CLIP4, CLK1, CLK2, CLK3, CLK4, CLLU1, CLLU1-AS1, CLMB, CLMN, CLMP, CLN3, CLN5, CLN6, CLN8, CLNK,
CLNS1A, CLOCK, CLP1, CLPB, CLPP, CLPS, CLPSL1, CLPSL2, CLPTM1, CLPTM1L, CLPX, CLRN1, CLRN3, CLSPN, CLSTN1, CLSTN2, CLSTN3, CLTA, CLTB, CLTC, CLTCL1, CLU, CLUH, CLUL1, CLVS1,
CLVS2, CLXN, CLYBL, CMAS, CMBL, CMC1, CMC2, CMC4, CMIP, CMKLR1, CMKLR2, CMPK1, CMPK2, CMSS1, CMTM1, CMTM2, CMTM3, CMTM4, CMTM5, CMTM6, CMTM7, CMTM8, CMTR1, CMTR2, CMYA5,
CNBD1, CNBD2, CNBP, CNDP1, CNDP2, CNEP1R1, CNFN, CNGA1, CNGA3, CNGA4, CNGB1, CNGB3, CNIH1, CNIH2, CNIH3, CNIH4, CNKSR1, CNKSR2, CNKSR3, CNN1, CNN2, CNN3, CNNM1, CNNM2, CNNM3,
CNNM4, CNOT1, CNOT10, CNOT11, CNOT12, CNOT2, CNOT3, CNOT4, CNOT6, CNOT6L, CNOT7, CNOT8, CNOT9, CNP, CNPPD1, CNPY1, CNPY2, CNPY3, CNPY4, CNR1, CNR2, CNRIP1, CNST, CNTD1, CNTF,
CNTFR, CNTLN, CNTN1, CNTN2, CNTN3, CNTN4, CNTN5, CNTNAP1, CNTNAP2, CNTNAP3, CNTNAP5, CNTRL, CNTROB, COA1, COA3, COA4, COA5, COA6, COA7, COA8, COASY, COBL, COBLL1, COCH, COG1,
COG2, COG3, COG4, COG5, COG6, COG7, COG8, COIL, COL10A1, COL11A1, COL11A2, COL12A1, COL13A1, COL14A1, COL15A1, COL16A1, COL17A1, COL18A1, COL19A1, COL1A1, COL1A2, COL20A1, COL21A1, COL22A1, COL23A1,
COL24A1, COL25A1, COL26A1, COL27A1, COL28A1, COL2A1, COL3A1, COL4A1, COL4A2, COL4A3, COL4A5, COL4A6, COL5A1, COL5A2, COL6A1, COL6A2, COL6A3, COL6A5, COL7A1, COL8A1, COL8A2, COL9A1, COL9A2, COL9A3, COLEC10,
COLEC11, COLEC12, COLGALT1, COLGALT2, COLQ, COMMD1, COMMD10, COMMD2, COMMD3, COMMD3-BMI1, COMMD4, COMMD5, COMMD6, COMMD7, COMMD8, COMMD9, COMT, COMTD1, COP1, COPA, COPB1, COPB2, COPE, COPG1, COPG2,
COPRS, COPS2, COPS3, COPS4, COPS5, COPS6, COPS7A, COPS7B, COPS8, COPS9, COPZ1, COPZ2, COQ10A, COQ10B, COQ2, COQ3, COQ4, COQ5, COQ6, COQ7, COQ8A, COQ8B, COQ9, CORIN, CORO1A,
CORO1B, CORO1C, CORO2A, CORO2B, CORO6, CORO7, CORO7-PAM16, COTL1, COX10, COX11, COX14, COX15, COX16, COX17, COX18, COX19, COX20, COX4I1, COX4I2, COX5A, COX5B, COX6A1, COX6B1, COX6B2, COX6C,
COX7A1, COX7A2, COX7A2L, COX7B, COX7B2, COX7C, COX8A, COX8C, COXFA4, COXFA4L2, COXFA4L3, CP, CPA1, CPA2, CPA3, CPA4, CPA6, CPAMD8, CPAP, CPB1, CPB2, CPD, CPE, CPEB1, CPEB2,
CPEB3, CPEB4, CPED1, CPLANE1, CPLANE2, CPLX1, CPLX2, CPLX3, CPLX4, CPM, CPN1, CPN2, CPNE1, CPNE2, CPNE3, CPNE4, CPNE5, CPNE7, CPNE8, CPNE9, CPO, CPOX, CPPED1, CPQ, CPS1,
CPSF1, CPSF2, CPSF3, CPSF4, CPSF4L, CPSF6, CPSF7, CPT1A, CPT1B, CPT1C, CPT2, CPTP, CPVL, CPXCR1, CPXM1, CPXM2, CR1, CR1L, CR2, CRABP1, CRABP2, CRACD, CRACDL, CRACR2A, CRACR2B,
CRADD, CRAMP1, CRAT, CRB1, CRB2, CRB3, CRBN, CRCP, CRCT1, CREB1, CREB3, CREB3L1, CREB3L2, CREB3L3, CREB3L4, CREB5, CREBBP, CREBL2, CREBRF, CREBZF, CREG1, CREG2, CRELD1, CRELD2, CREM,
CRHBP, CRHR1, CRHR2, CRIM1, CRIP1, CRIP2, CRIP3, CRIPAK, CRIPT, CRIPTO, CRISP1, CRISP2, CRISP3, CRISPLD1, CRISPLD2, CRK, CRKL, CRLF1, CRLF2, CRLF3, CRLS1, CRMP1, CRNKL1, CRNN, CROCC,
CROT, CRP, CRPPA, CRTAC1, CRTAM, CRTAP, CRTC1, CRTC2, CRTC3, CRX, CRY1, CRY2, CRYAA, CRYAB, CRYBA1, CRYBA4, CRYBB1, CRYBG1, CRYBG2, CRYBG3, CRYGC, CRYGD, CRYGS, CRYL1, CRYM,
CRYZ, CRYZL1, CS, CSAD, CSAG1, CSDC2, CSDE1, CSE1L, CSF1, CSF1R, CSF2, CSF2RA, CSF2RB, CSF3, CSF3R, CSGALNACT1, CSGALNACT2, CSHL1, CSK, CSKMT, CSMD1, CSMD2, CSMD3, CSN1S1, CSNK1A1,
CSNK1A1L, CSNK1D, CSNK1E, CSNK1G1, CSNK1G2, CSNK1G3, CSNK2A1, CSNK2A2, CSNK2B, CSPG4, CSPG5, CSPP1, CSRNP1, CSRNP2, CSRNP3, CSRP1, CSRP2, CST2, CST3, CST4, CST5, CST6, CST7, CST8, CST9,
CST9L, CSTA, CSTB, CSTF1, CSTF2, CSTF2T, CSTF3, CSTPP1, CT45A1, CT55, CT62, CTAGE1, CTBP1, CTBP2, CTBS, CTC1, CTCF, CTCFL, CTDNEP1, CTDP1, CTDSP1, CTDSP2, CTDSPL, CTDSPL2, CTF1

Transcription factor: GATA2 (GATA binding protein 2)
